# negative regulation of mesenchymal cell proliferation involved in ureter development (GO:0072200)

Organism: Homo sapiens
Source: miEAA, GO Annotations indirect mature

microRNAs (1):
hsa-let-7i-5p
